CASC3
Homo sapiens, miEAA, NPInter mature

microRNAs (122):
- hsa-miR-374b-3p
- hsa-miR-3064-3p
- hsa-miR-802
- hsa-miR-3188
- hsa-miR-6504-3p
- hsa-miR-656-3p
- hsa-miR-141-3p
- hsa-miR-149-3p
- hsa-miR-128-3p
- hsa-miR-105-3p
- hsa-miR-641
- hsa-miR-3182
- hsa-miR-665
- hsa-miR-559
- hsa-miR-6088
- hsa-miR-922
- hsa-miR-409-5p
- hsa-miR-3148
- hsa-miR-545-3p
- hsa-miR-217-5p
- hsa-miR-548b-3p
- hsa-miR-651-5p
- hsa-miR-495-3p
- hsa-miR-759
- hsa-miR-3681-3p
- hsa-miR-708-3p
- hsa-miR-548c-3p
- hsa-miR-383-5p
- hsa-miR-570-3p
- hsa-miR-484
- hsa-miR-548j-5p
- hsa-miR-134-5p
- hsa-miR-1261
- hsa-miR-4314
- hsa-miR-3175
- hsa-miR-195-3p
- hsa-miR-3189-3p
- hsa-miR-541-3p
- hsa-miR-106b-3p
- hsa-miR-3166
- hsa-miR-590-3p
- hsa-miR-188-3p
- hsa-miR-548w
- hsa-miR-500b-5p
- hsa-miR-3125
- hsa-miR-193b-3p
- hsa-miR-548d-3p
- hsa-miR-27a-3p
- hsa-miR-16-2-3p
- hsa-miR-3118
- hsa-miR-300
- hsa-miR-21-3p
- hsa-miR-4282
- hsa-miR-362-3p
- hsa-miR-331-3p
- hsa-miR-4253
- hsa-miR-183-3p
- hsa-miR-548h-5p
- hsa-miR-28-3p
- hsa-miR-140-3p
- hsa-miR-488-3p
- hsa-miR-526b-3p
- hsa-miR-645
- hsa-miR-889-3p
- hsa-miR-216a-3p
- hsa-miR-549a-3p
- hsa-miR-524-3p
- hsa-miR-1915-3p
- hsa-miR-548i
- hsa-miR-548a-5p
- hsa-miR-200b-3p
- hsa-miR-379-3p
- hsa-miR-516b-3p
- hsa-miR-877-3p
- hsa-miR-3163
- hsa-miR-3155a
- hsa-miR-20b-3p
- hsa-miR-3139
- hsa-miR-106a-3p
- hsa-miR-1252-5p
- hsa-miR-147b-3p
- hsa-miR-299-3p
- hsa-miR-7-1-3p
- hsa-miR-671-3p
- hsa-miR-378a-3p
- hsa-miR-612
- hsa-miR-516a-3p
- hsa-miR-548t-5p
- hsa-miR-27b-3p
- hsa-miR-298
- hsa-miR-1185-5p
- hsa-miR-15b-5p
- hsa-miR-93-3p
- hsa-miR-154-3p
- hsa-miR-3161
- hsa-miR-378b
- hsa-miR-497-3p
- hsa-miR-381-3p
- hsa-miR-369-3p
- hsa-miR-1285-3p
- hsa-miR-519d-3p
- hsa-miR-125b-5p
- hsa-miR-517-5p
- hsa-miR-7-2-3p
- hsa-miR-575
- hsa-miR-670-5p
- hsa-miR-326
- hsa-miR-378a-5p
- hsa-miR-29b-2-5p
- hsa-miR-144-3p
- hsa-miR-378c
- hsa-miR-422a
- hsa-miR-1911-3p
- hsa-miR-200a-3p
- hsa-miR-296-3p
- hsa-miR-182-3p
- hsa-miR-589-3p
- hsa-miR-374a-3p
- hsa-miR-3126-3p
- hsa-miR-500a-3p
- hsa-miR-2115-3p
- hsa-miR-502-3p
